peptidyl-histidine methylation, to form tele-methylhistidine (GO:0042038)
Homo sapiens, miEAA, GO Annotations indirect mature

microRNAs (1):
hsa-miR-532-3p
